# methylglyoxal catabolic process

Organism: Sus scrofa
Source: Gene Ontology annotations
Aspect: biological process
Evidence codes: IBA biological aspect of ancestor; IEA electronic annotation

The chemical reactions and pathways resulting in the breakdown of methylglyoxal, CH3-CO-CHO, the aldehyde of pyruvic acid.

Genes annotated directly (4):
- GATD1 (glutamine amidotransferase class 1 domain containing 1): involved in, IBA
- HAGH (hydroxyacylglutathione hydrolase): involved in, IEA
- HAGHL (hydroxyacylglutathione hydrolase like): involved in, IEA
- PNKD (PNKD metallo-beta-lactamase domain containing): involved in, IEA

Identifier: GO:0051596
Synonyms: methylglyoxal breakdown; methylglyoxal catabolism; methylglyoxal degradation
Parent terms: is a methylglyoxal metabolic process; is a ketone catabolic process; is a aldehyde catabolic process; is a cellular detoxification of methylglyoxal
